GO term: triglyceride homeostasis
Species: Mus musculus
Database: Gene Ontology annotations
Description: Any process involved in the maintenance of an internal steady state of triglyceride within an organism or cell.
Identifier: GO:0070328
Synonyms: triacylglycerol homeostasis
Parent terms: is a acylglycerol homeostasis
Child terms with annotated genes: intracellular triglyceride homeostasis (10)
Aspect: biological process
Evidence codes: IBA biological aspect of ancestor; IDA direct assay; IEA electronic annotation; IGI genetic interaction; IMP mutant phenotype; ISO sequence orthology; ISS sequence or structural similarity; TAS traceable author statement

Genes annotated directly (29):
- Apoe (apolipoprotein E): involved in, IMP PMID:23676495; IMP PMID:23741427
- Nr1h3 (nuclear receptor subfamily 1, group H, member 3): involved in, IMP PMID:16325781; IGI with Apoe PMID:17657314
- Mia2 (MIA SH3 domain ER export factor 2): acts upstream of or within, IMP (occurs in plasma) PMID:21807889
- Map2k1 (mitogen-activated protein kinase kinase 1): involved in, ISO; IEA
- Pla2g12b (phospholipase A2, group XIIB): acts upstream of or within, IMP (occurs in liver) PMID:22912808 | involved in, IBA
- Sesn2 (sestrin 2): acts upstream of or within, IMP PMID:22958918
- Bloc1s6 (biogenesis of lysosomal organelles complex-1, subunit 6, pallidin): involved in, IGI with Fbn1 PMID:17496220
- Apoc3 (apolipoprotein C-III): involved in, IBA; ISO
- Angptl3 (angiopoietin-like 3): acts upstream of or within, ISO | involved in, IMP PMID:19542565; IBA; IEA
- Gckr (glucokinase regulatory protein): involved in, ISO
- Scarb1 (scavenger receptor class B, member 1): involved in, IMP PMID:19136670
- Rora (RAR-related orphan receptor alpha): involved in, IMP PMID:11053433; IMP PMID:18055760; IEA; ISO
- Apoc4 (apolipoprotein C-IV): involved in, IBA; IEA; ISO
- Angptl4 (angiopoietin-like 4): involved in, IMP PMID:19542565; IBA
- Adora1 (adenosine A1 receptor): involved in, ISO; IEA
- Osbpl11 (oxysterol binding protein-like 11): involved in, ISO
- Angptl8 (angiopoietin-like 8): acts upstream of or within, ISO | involved in, IMP PMID:22809513; TAS PMID:23150577; IMP PMID:24043787; IEA; 2 more
- Gip (gastric inhibitory polypeptide): involved in, ISO
- Nr1h4 (nuclear receptor subfamily 1, group H, member 4): involved in, IDA PMID:12891557; ISO; IEA
- Mtln (mitoregulin): involved in, ISS; IEA; ISO
- Gpihbp1 (GPI-anchored HDL-binding protein 1): involved in, IMP PMID:17403372; IGI with Angptl4 PMID:19542565; IBA; ISO
- Il18 (interleukin 18): involved in, IMP PMID:12829194
- Pnpla8 (patatin-like phospholipase domain containing 8): involved in, IMP PMID:17213206; IEA; ISO
- Abcg5 (ATP binding cassette subfamily G member 5): involved in, IEA
- Slco1a6 (solute carrier organic anion transporter family, member 1a6): acts upstream of or within, IMP PMID:20644253
- Med13 (mediator complex subunit 13): involved in, IDA (occurs in heart) PMID:22541436
- Fbn1 (fibrillin 1): involved in, IGI with Bloc1s6 PMID:17496220
- Fabp1 (fatty acid binding protein 1, liver): acts upstream of or within, IMP (occurs in liver) PMID:19815623
- Hnf4a (hepatic nuclear factor 4, alpha): involved in, IMP PMID:11158324

Genes annotated directly: involved in, IEA; ISO (7):
- Apoc2 (apolipoprotein C2)
- Lpl (lipoprotein lipase)
- Apoa5 (apolipoprotein A-V)
- Apoa1 (apolipoprotein A-I)
- Lipc (lipase C, hepatic type)
- Osbpl8 (oxysterol binding protein-like 8)
- Apoc1 (apolipoprotein C-I)

Further genes annotated to more specific terms (9):
- C1qtnf3 (C1q and tumor necrosis factor related protein 3)
- Dgat2 (diacylglycerol O-acyltransferase 2)
- Fitm2 (fat storage-inducing transmembrane protein 2)
- Fundc2 (FUN14 domain containing 2)
- Ldah (lipid droplet associated hydrolase)
- Pnpla2 (patatin-like phospholipase domain containing 2)
- Sirt1 (sirtuin 1)
- Slc25a27 (solute carrier family 25, member 27)
- Xbp1 (X-box binding protein 1)
